# Grb2

Organism: Mus musculus
Source: miEAA, miRTarBase mature

microRNAs (7):
- mmu-miR-329-3p
- mmu-miR-362-3p
- mmu-miR-3971
- mmu-miR-466f-3p
- mmu-miR-466i-3p
- mmu-miR-467f
- mmu-miR-669f-3p
